Structure: ABplpapap
Species: Caenorhabditis elegans
Database: WormBase anatomy annotations
Description: embryonic cell
Identifier: WBbt:0006177
Parent terms: is a embryonic cell

Genes expressed here (6):
- egl-18 (Putative transcription factor egl-18): WBPaper00004833
- elt-6 (Transcription factor elt-6): WBPaper00040986; WBPaper00004833
- hcp-3 (Histone H3-like centromeric protein hcp-3): uncertain, WBPaper00005281
- hlh-2 (Helix-loop-helix protein hlh-2): WBPaper00002826
- pes-1 (Forkhead box protein pes-1): WBPaper00001926
- ten-1 (EGF-like domain-containing protein;Teneurin-1;Tox-GHH domain-containing protein): WBPaper00025239

Genes expressed here: WBPaper00040986 (25):
ceh-21, attf-4, ceh-41, R144.3, dsl-1, ceh-36, die-1, nhr-49, egl-5, dhhc-10, sma-9, C50F7.5, pbrm-1, cdc-5L, ceh-6, myrf-2, madf-10, saeg-2, swsn-7, sup-37, fkh-4, egl-27, eef-1A.1, eor-1, lin-26
